Compounds and their targets, DrugCentral
Organism: Haemophilus influenzae (strain ATCC 51907 / DSM 11121 / KW20 / Rd)

captopril: Succinyl-diaminopimelate desuccinylase (dapE; pKi 5.74; enzyme)
doxorubicin: Type-2 restriction enzyme HindIII (hindIIIR; pIC50 4.02; unclassified)
enoxacin: DNA gyrase subunit A (gyrA; enzyme)
lomefloxacin: DNA gyrase subunit A (gyrA; pIC50 5.15; enzyme)
penicillamine: Succinyl-diaminopimelate desuccinylase (dapE; pIC50 4.3; enzyme)
